Organism: Homo sapiens
Source: Enrichr library GTEx Tissues V8 2023
Set type: genes expressed above or below average in a tissue or tissue sample
Resource: https://gtexportal.org/home/

Up-regulated or higher (86):
- TOX3 (TOX high mobility group box family member 3)
- AGR2 (anterior gradient 2, protein disulphide isomerase family member)
- MYH13 (myosin heavy chain 13)
- PGA3 (pepsinogen A3)
- ADAM28 (ADAM metallopeptidase domain 28)
- DAZ4 (deleted in azoospermia 4)
- CST11 (cystatin 11)
- PDILT (protein disulfide isomerase like, testis expressed)
- CAPN9 (calpain 9)
- SLC26A9 (solute carrier family 26 member 9)
- LRRC3 (leucine rich repeat containing 3)
- FER1L6 (fer-1 like family member 6)
- CXCL17 (C-X-C motif chemokine ligand 17)
- CAPN13 (calpain 13)
- VSIG2 (V-set and immunoglobulin domain containing 2)
- CHIA (chitinase acidic)
- GRP (gastrin releasing peptide)
- AKR7A3 (aldo-keto reductase family 7 member A3)
- GKN2 (gastrokine 2)
- B4GALNT3 (beta-1,4-N-acetyl-galactosaminyltransferase 3)
- CTSE (cathepsin E)
- LGSN (lengsin, lens protein with glutamine synthetase domain)
- ATP4A (ATPase H+/K+ transporting subunit alpha)
- FOXQ1 (forkhead box Q1)
- CYSTM1 (cysteine rich transmembrane module containing 1)
- PGC (progastricsin)
- PALM3 (paralemmin 3)
- SLC60A1 (solute carrier family 60 member 1)
- UGT1A6 (UDP glucuronosyltransferase family 1 member A6)
- GKN1 (gastrokine 1)
- VSIG1 (V-set and immunoglobulin domain containing 1)
- GALE (UDP-galactose-4-epimerase)
- CCKBR (cholecystokinin B receptor)
- VWA2 (von Willebrand factor A domain containing 2)
- GPRC5C (G protein-coupled receptor class C group 5 member C)
- CA2 (carbonic anhydrase 2)
- PGA5 (pepsinogen A5)
- AMACR (alpha-methylacyl-CoA racemase)
- GCNT4 (glucosaminyl (N-acetyl) transferase 4)
- TFF1 (trefoil factor 1)
- SLC9A2 (solute carrier family 9 member A2)
- SULT1C2 (sulfotransferase family 1C member 2)
- MUC5AC (mucin 5AC, oligomeric mucus/gel-forming)
- KCNE2 (potassium voltage-gated channel subfamily E regulatory subunit 2)
- RASSF6 (Ras association domain family member 6)
- CAPN8 (calpain 8)
- TRIM50 (tripartite motif containing 50)
- P2RY14 (purinergic receptor P2Y14)
- LIPF (lipase F, gastric type)
- SLC7A3 (solute carrier family 7 member 3)
- MCIDAS (multiciliate differentiation and DNA synthesis associated cell cycle protein)
- MUC1 (mucin 1, cell surface associated)
- CA9 (carbonic anhydrase 9)
- DGKD (diacylglycerol kinase delta)
- BARX1 (BARX homeobox 1)
- NBPF12 (NBPF member 12)
- AKR1B10 (aldo-keto reductase family 1 member B10)
- CYP2S1 (cytochrome P450 family 2 subfamily S member 1)
- XYLT2 (xylosyltransferase 2)
- MECOM (MDS1 and EVI1 complex locus)
- CLIC6 (CLIC family member 6)
- TMEM92 (transmembrane protein 92)
- PGA4 (pepsinogen A4)
- ESRRG (estrogen related receptor gamma)
- ANXA10 (annexin A10)
- CCKAR (cholecystokinin A receptor)
- PSCA (prostate stem cell antigen)
- A4GNT (alpha-1,4-N-acetylglucosaminyltransferase)
- TGFBR1 (transforming growth factor beta receptor 1)
- IL17REL (interleukin 17 receptor E like)
- SLC5A5 (solute carrier family 5 member 5)
- COL2A1 (collagen type II alpha 1 chain)
- TFF2 (trefoil factor 2)
- SLC9A4 (solute carrier family 9 member A4)
- C9orf152 (chromosome 9 open reading frame 152)
- MUC6 (mucin 6, oligomeric mucus/gel-forming (gene/pseudogene))
- MLNR (motilin receptor)
- ATP4B (ATPase H+/K+ transporting subunit beta)
- RFLNA (refilin A)
- PIK3C2G (phosphatidylinositol-4-phosphate 3-kinase catalytic subunit type 2 gamma)
- FOXA3 (forkhead box A3)
- TPCN2 (two pore segment channel 2)
- CHRDL2 (chordin like 2)
- CLDN18 (claudin 18)
- FOXA2 (forkhead box A2)
- TMEM51 (transmembrane protein 51)

Gene list: Stomach Male 20-29
